G protein-coupled photoreceptor activity
Drosophila melanogaster, Gene Ontology annotations

Combining with incidental electromagnetic radiation, particularly visible light, and transmitting the signal across the membrane by activating an associated G-protein; promotes the exchange of GDP for GTP on the alpha subunit of a heterotrimeric G-protein complex.

Identifier: GO:0008020
Synonyms: G protein coupled photoreceptor activity; G-protein coupled photoreceptor activity; photoreceptor activity, G-protein coupled
Parent terms: is a G protein-coupled receptor activity; is a photoreceptor activity
Aspect: molecular function
Evidence codes: IBA biological aspect of ancestor; IDA direct assay; IEA electronic annotation; IGI genetic interaction; IMP mutant phenotype; ISS sequence or structural similarity; NAS non-traceable author statement; TAS traceable author statement

Genes annotated directly (7):
- ninaE (neither inactivation nor afterpotential E): enables, IMP PMID:7759511; NAS PMID:8338666; IBA; IEA
- Rh2 (Rhodopsin 2): enables, NAS PMID:10508742; IDA PMID:2455230; TAS PMID:8338666; IEA; 2 more
- Rh3 (Rhodopsin 3): enables, NAS PMID:10508742; IDA PMID:1403087; TAS PMID:8338666; IBA; 3 more
- Rh4 (Rhodopsin 4): enables, NAS PMID:10508742; IDA PMID:1403087; TAS PMID:8338666; IBA; 2 more
- Rh5 (Rhodopsin 5): enables, NAS PMID:10508742; IGI with ninaE PMID:10594055; IBA; IEA; 2 more
- Rh6 (Rhodopsin 6): enables, NAS PMID:10508742; IGI with ninaE PMID:10594055; IBA; IEA; 2 more
- Rh7 (Rhodopsin 7): enables, IEA; ISS PMID:10908591
